Pathway: biosynthesis of prostaglandins
Species: Mus musculus
Database: MouseCyc, ConsensusPathDB

Genes (11):
- Ptgs1 (prostaglandin-endoperoxide synthase 1)
- Hpgds (hematopoietic prostaglandin D synthase)
- Ptges2 (prostaglandin E synthase 2)
- Ptgis (prostaglandin I2 (prostacyclin) synthase)
- Hpgd (hydroxyprostaglandin dehydrogenase 15 (NAD))
- Akr1c6 (aldo-keto reductase family 1, member C6)
- Tbxas1 (thromboxane A synthase 1, platelet)
- Ptgds (prostaglandin D2 synthase (brain))
- Ptges3 (prostaglandin E synthase 3)
- Ptgs2 (prostaglandin-endoperoxide synthase 2)
- Ptges (prostaglandin E synthase)
